MP_INCREASED_VASCULAR_ENDOTHELIAL_CELL_NUMBER
Mus musculus, MSigDB 2026.2.Mm, Mammalian Phenotype Ontology

greater than normal number of cells lining the vasculature

Exact source: MP:0006056

Members (6):
Braf, Itgb8, Pdgfb, Pdgfrb, Ptprj, Sox18
